Organism: Homo sapiens
Source: Enrichr library SILAC Phosphoproteomics
Set type: proteins whose phosphorylation changes after a perturbation
Resource: http://amp.pharm.mssm.edu/lib/keacommandline.jsp

Genes (61):
ACTR10, SHC1, MAPK1, WDR1, LPXN, C9orf78, LNPEP, CDK1, ZAP70, ITGB1, SLAMF6, CD247, PLCG1, TEC, TFRC, FLNB, CD82, CD3E, PAG, OGN, MAPK3, DRF1, TUBB, CBL, ANXA11,
GSK3B, PTPRA, PARD3, EEF1A1, SIT1, WAS, ACLY, CD3G, CD5, MPZL1, STAM2, LAT, H4C16, MSL2, KIAA07711, SDCBP, CD3D, DOK2, ITK, PTPN11, PRKCD, RCC2, EIF3M, PLCG2, PRP4K,
KIRREL1, ARHGAP35, ACBD6, TUBA4A, BDH1, CD84, ITSN2, SNRNP70, CD7, TXNRD1, STK4

Gene set: down 5min cross-link ZAP-70 null vs reconstituted Jurkat (Human) [19605366]
Study: PMID:19605366
